Organism: Xenopus laevis
Source: Alliance of Genome Resources disease annotations
Evidence codes: IEA electronic annotation

Associated genes (2):
- tyrobp.L (transmembrane immune signaling adaptor TYROBP L homeolog): implicated via orthology, IEA based on TYROBP (Hsa)
- tyrobp.S (transmembrane immune signaling adaptor TYROBP S homeolog): implicated via orthology, IEA based on TYROBP (Hsa)

Disease: Nasu-Hakola disease
A syndrome that is characterized by progressive presenile dementia and recurrent bone fractures due to polycystic osseous lesions of the lower and upper extremities that has material basis in homozygous mutation in the TYRO protein tyrosine kinase binding protein (TYROBP) gene on chromosome 19q13 or homozygous mutation in the triggering receptor expressed on myeloid cells 2 (TREM2) gene on chromosome 6p21.
Identifier: DOID:0090112
Synonyms: brain-bone-fat disease; NHD; PLO-SL; PLOSL; PLOSL1; polycystic lipomembranous osteodysplasia with sclerosing leukoencephalopathy
Parent terms: is a syndrome; is a subacute sclerosing panencephalitis; is a Polycystic Lipomembranous Osteodysplasia with Sclerosing Leukoencephaly
